# vbh-1

Organism: Caenorhabditis elegans
Source: WormEnrichr library PPI Hubs BioGRID 2018
Set type: interaction partners of the named gene

Genes (29):
F38B7.3 npp-8 atn-1 emb-9 lst-1 hrpf-2 wwp-1 chc-1 dlg-1 brp-1 cids-2 vbh-1 Y71G12B.27 F53B3.6 lev-11 cpsf-4 pabp-2 gls-1 eftu-2 lin-41 lmn-1 npp-1 hgrs-1 C39D10.7 mex-6
uso-1 mex-1 F59E12.9 mut-16
